GO term: branching involved in mammary gland duct morphogenesis
Species: Canis lupus familiaris
Database: Gene Ontology annotations
Description: The process in which the branching structure of the mammary gland duct is generated and organized. The mammary gland is a large compound sebaceous gland that in female mammals is modified to secrete milk.
Identifier: GO:0060444
Synonyms: mammary gland branching morphogenesis
Parent terms: is a branching morphogenesis of an epithelial tube; part of mammary gland duct morphogenesis
Aspect: biological process
Evidence codes: IEA electronic annotation

Genes annotated directly (1):
- EPHA2 (EPH receptor A2): involved in, IEA
